Organism: Danio rerio
Source: Gene Ontology annotations
Aspect: biological process
Evidence codes: IBA biological aspect of ancestor; IMP mutant phenotype

Genes annotated directly (5):
- kdsr (3-ketodihydrosphingosine reductase): acts upstream of or within, IMP (occurs in hepatocyte) PMID:30718751
- npc1 (Niemann-Pick disease, type C1): acts upstream of or within, IMP PMID:37008782
- ormdl1 (ORMDL sphingolipid biosynthesis regulator 1): involved in, IBA
- ormdl3 (ORMDL sphingolipid biosynthesis regulator 3): involved in, IBA
- wnt5b (wingless-type MMTV integration site family, member 5b): acts upstream of or within, IMP PMID:32620775

GO term: intracellular sphingolipid homeostasis
A homeostatic process involved in the maintenance of a steady state level of sphingolipids within a cell.
Identifier: GO:0090156
Synonyms: cellular sphingolipid homeostasis
Parent terms: is a intracellular chemical homeostasis; is a lipid homeostasis
